Regulator: PDX1 (pancreatic and duodenal homeobox 1)
Organism: Homo sapiens
Source: RegNetwork

Targets (16):
CREB1, GCK, HHEX, HNF4A, IAPP, INS, MAFA, MNX1, NEUROD1, NKX6-1, NR5A2, PCIF1, PDX1, SLC2A2, SPOP, TCF3
